CBC571 (ESPL1)
Homo sapiens, Harmonizome dataset NURSA Protein Complexes

Set type: protein complex
Association: protein-protein complex associations by identification of protein in complex recovered using IP-MS
Measurement: protein complex by immuno-precipitation followed by mass spectrometry

Genes (83):
ACTG1 ACTG2 ANK2 CORO7 CPSF6 CPSF7 CRTAP DCD DDX17 DDX3Y DDX46 DDX5 DDX52 DHX15 DKC1 DLAT DSP EEF1A1 EIF4A1 EIF4A3 ELOC GTF2I HNRNPK HNRNPU HSP90AB1
HSPA1B HSPA1L HSPA2 HSPA5 HSPA6 HSPA8 KCNH7 LAS1L LMNA MATR3 MKI67 NAT10 NHP2 NIBAN2 NOLC1 NUDT21 NUMA1 P3H1 PARP1 PCBP2 PCBP3 POLR1A POLR1B POLR1C POLR1E
POLR1G POLR2H PSMC2 PSMC5 PSMC6 PSMD1 PSMD11 PSMD13 PSMD2 PSMD3 PSMD6 RACGAP1 RBM25 RBMX RBMXL1 RFC2 RIF1 SF3A1 SHMT1 SOCS7 SRRM2 SRSF1 STAT5B TCOF1 TOP1
TOP2A TRIM21 TUBA1C TUBA3E TUBB TUBB2A U2AF1 WWP2
